Organism: Homo sapiens
Source: GenCC gene-disease validity submissions

Genes (1):
- PAX5 (paired box 5): moderate (autosomal recessive, ClinGen) PMID:17600970 PMID:17658281

Disease: PAX5-related B lymphopenia and autism spectrum disorder
Identifier: MONDO:0100299
